Organism: Homo sapiens
Source: Harmonizome dataset GO Biological Process Annotations 2025
Set type: biological process
Association: gene-biological process associations from curated gene annotations
Measurement: association by literature curation

Genes (11):
- C4BPA (complement component 4 binding protein alpha)
- C4BPB (complement component 4 binding protein beta)
- CFP (complement factor properdin)
- COLEC10 (collectin subfamily member 10)
- COLEC11 (collectin subfamily member 11)
- FCN1 (ficolin 1)
- FCN2 (ficolin 2)
- FCN3 (ficolin 3)
- MBL2 (mannose binding lectin 2)
- MYO18A (myosin XVIIIA)
- PLA2G5 (phospholipase A2 group V)

Gene set: regulation of opsonization
Any process that modulates the frequency, rate or extent of opsonization. (Gene Ontology, GO_1903027)
Link: http://amigo.geneontology.org/amigo/term/GO:1903027
